# Osteoarthritis; localized

Organism: Homo sapiens
Source: Enrichr library PheWeb 2019
Set type: genes mapped to variants associated with a trait
Resource: http://pheweb.sph.umich.edu/

Genes (38):
- AFG2A (AAA ATPase AFG2A)
- APOBEC3G (apolipoprotein B mRNA editing enzyme catalytic subunit 3G)
- APOBEC3H (apolipoprotein B mRNA editing enzyme catalytic subunit 3H)
- ATP2B2 (ATPase plasma membrane Ca2+ transporting 2)
- CDCP1 (CUB domain containing protein 1)
- CDH8 (cadherin 8)
- CLEC3B (C-type lectin domain family 3 member B)
- CLVS1 (clavesin 1)
- CPN2 (carboxypeptidase N subunit 2)
- DZIP1 (DAZ interacting zinc finger protein 1)
- EPHA7 (EPH receptor A7)
- FHIT (fragile histidine triad diadenosine triphosphatase)
- HMGA1 (high mobility group AT-hook 1)
- HS6ST3 (heparan sulfate 6-O-sulfotransferase 3)
- ITLN2 (intelectin 2)
- JADE1 (jade family PHD finger 1)
- KCNC2 (potassium voltage-gated channel subfamily C member 2)
- KIAA1143 (KIAA1143)
- KIF15 (kinesin family member 15)
- LILRA6 (leukocyte immunoglobulin like receptor A6)
- LILRB3 (leukocyte immunoglobulin like receptor B3)
- MACC1 (MET transcriptional regulator MACC1)
- MAT2B (methionine adenosyltransferase 2 non-catalytic beta subunit)
- MMP2 (matrix metallopeptidase 2)
- OFCC1 (orofacial cleft 1 candidate 1 (pseudogene))
- PDE8B (phosphodiesterase 8B)
- PLCB4 (phospholipase C beta 4)
- PTPN20 (protein tyrosine phosphatase non-receptor type 20)
- RGS8 (regulator of G protein signaling 8)
- RPS9 (ribosomal protein S9)
- SBSN (suprabasin)
- SST (somatostatin)
- STK35 (serine/threonine kinase 35)
- TMEM260 (transmembrane protein 260)
- TNFRSF21 (TNF receptor superfamily member 21)
- TRIM59 (tripartite motif containing 59)
- UGGT2 (UDP-glucose glycoprotein glucosyltransferase 2)
- USP47 (ubiquitin specific peptidase 47)
